microRNA set: GO0071260 cellular response to mechanical stimulus
Species: Homo sapiens
Database: miEAA, miRWalk GO mature

microRNAs (93):
- hsa-miR-215-5p
- hsa-miR-221-3p
- hsa-miR-141-3p
- hsa-miR-9-3p
- hsa-miR-769-5p
- hsa-miR-331-3p
- hsa-miR-1-3p
- hsa-miR-296-3p
- hsa-let-7d-5p
- hsa-miR-27a-3p
- hsa-miR-17-5p
- hsa-let-7b-5p
- hsa-miR-520b-3p
- hsa-miR-214-3p
- hsa-miR-30a-5p
- hsa-miR-24-3p
- hsa-miR-183-5p
- hsa-miR-140-3p
- hsa-miR-486-5p
- hsa-miR-7-5p
- hsa-miR-346
- hsa-miR-130b-3p
- hsa-miR-598-3p
- hsa-miR-29c-3p
- hsa-miR-92b-3p
- hsa-miR-186-5p
- hsa-miR-503-5p
- hsa-miR-15a-5p
- hsa-miR-146a-5p
- hsa-miR-93-3p
- hsa-miR-423-3p
- hsa-miR-192-5p
- hsa-miR-29b-3p
- hsa-miR-125b-5p
- hsa-let-7i-5p
- hsa-miR-320b
- hsa-miR-744-5p
- hsa-miR-19b-1-5p
- hsa-miR-92a-3p
- hsa-miR-34a-5p
- hsa-miR-93-5p
- hsa-miR-133a-3p
- hsa-miR-200c-3p
- hsa-miR-483-5p
- hsa-miR-33a-5p
- hsa-miR-224-5p
- hsa-miR-330-3p
- hsa-miR-143-3p
- hsa-miR-101-3p
- hsa-miR-146b-5p
- hsa-miR-25-3p
- hsa-let-7f-5p
- hsa-miR-218-5p
- hsa-miR-383-5p
- hsa-miR-26b-5p
- hsa-miR-19b-3p
- hsa-miR-26a-5p
- hsa-miR-27b-3p
- hsa-let-7g-5p
- hsa-miR-424-5p
- hsa-miR-375-3p
- hsa-miR-199a-5p
- hsa-miR-374a-5p
- hsa-let-7e-5p
- hsa-miR-181a-5p
- hsa-miR-100-5p
- hsa-miR-210-3p
- hsa-miR-203a-3p
- hsa-miR-106a-5p
- hsa-miR-193b-3p
- hsa-miR-940
- hsa-let-7i
- hsa-miR-877-5p
- hsa-miR-320a-3p
- hsa-miR-16-5p
- hsa-miR-124-3p
- hsa-miR-340-5p
- hsa-miR-335-5p
- hsa-miR-98-5p
- hsa-miR-125a-5p
- hsa-miR-21-5p
- hsa-miR-204-5p
- hsa-miR-330-5p
- hsa-miR-15b-5p
- hsa-miR-421
- hsa-miR-99b-5p
- hsa-miR-10a-5p
- hsa-miR-615-3p
- hsa-miR-9-5p
- hsa-let-7a-5p
- hsa-miR-504-5p
- hsa-miR-145-5p
- hsa-miR-155-5p
